Organism: Rattus norvegicus
Source: Gene Ontology annotations
Aspect: biological process
Evidence codes: IEA electronic annotation; ISO sequence orthology

Genes annotated directly (4):
- Ccdc6 (coiled-coil domain containing 6): involved in, IEA; ISO
- Mtor (mechanistic target of rapamycin kinase): involved in, ISO
- Set (Set nuclear proto-oncogene): involved in, ISO
- Setsip (SET like protein): involved in, ISO

GO term: positive regulation of SCF-dependent proteasomal ubiquitin-dependent catabolic process
Any process that starts or increases the rate, frequency or extent of SCF-dependent proteasomal ubiquitin-dependent protein catabolic process, the chemical reactions and pathways resulting in the breakdown of a protein or peptide by hydrolysis of its peptide bonds, initiated by the covalent attachment of ubiquitin, with ubiquitin-protein ligation catalyzed by an SCF (Skp1/Cul1/F-box protein) complex, and mediated by the proteasome.
Identifier: GO:0062027
Parent terms: is a positive regulation of proteasomal ubiquitin-dependent protein catabolic process; is a regulation of SCF-dependent proteasomal ubiquitin-dependent protein catabolic process
Regulates: positively regulates SCF-dependent proteasomal ubiquitin-dependent protein catabolic process
